# RNA lariat debranching enzyme activator activity (GO:0061632)

Organism: Homo sapiens
Source: miEAA, GO Annotations indirect mature

microRNAs (28):
- hsa-miR-106b-5p
- hsa-miR-1228-3p
- hsa-miR-125a-3p
- hsa-miR-1306-5p
- hsa-miR-3187-3p
- hsa-miR-3613-3p
- hsa-miR-3663-5p
- hsa-miR-371a-5p
- hsa-miR-371b-5p
- hsa-miR-372-5p
- hsa-miR-373-5p
- hsa-miR-3934-5p
- hsa-miR-4435
- hsa-miR-4668-5p
- hsa-miR-4701-5p
- hsa-miR-4716-5p
- hsa-miR-4755-3p
- hsa-miR-4781-3p
- hsa-miR-483-3p
- hsa-miR-548s
- hsa-miR-588
- hsa-miR-6131
- hsa-miR-616-5p
- hsa-miR-640
- hsa-miR-6747-3p
- hsa-miR-6843-3p
- hsa-miR-6848-3p
- hsa-miR-764
